# Null cell, Blood

Organism: Homo sapiens
Source: CellMarker 2.0
Tissue: Blood
Condition: normal

Marker genes (1):
- N-MICG: experiment (PMID 84041)

Cell Ontology: CL:0000623
Papers: Human macromolecular insoluble cold globulin (MICG). I. T-cell origin of T-MICG and null cell origin of N-MICG. The Journal of experimental medicine 1979 (PMID 84041)
